Organism: Mus musculus
Source: Gene Ontology annotations
Aspect: biological process
Evidence codes: IEA electronic annotation; ISO sequence orthology; ISS sequence or structural similarity

Genes annotated directly (4):
- Cacnb2 (calcium channel, voltage-dependent, beta 2 subunit): involved in, ISS; IEA; ISO
- Trpm4 (transient receptor potential cation channel, subfamily M, member 4): involved in, IEA; ISO
- Scn5a (sodium channel, voltage-gated, type V, alpha): involved in, IEA; ISO
- Cacna1c (calcium channel, voltage-dependent, L type, alpha 1C subunit): involved in, ISS; ISO

GO term: membrane depolarization during AV node cell action potential
The process in which AV node cardiac muscle cell membrane potential changes in the depolarizing direction from the negative resting potential towards the positive membrane potential that will be the peak of the action potential.
Identifier: GO:0086045
Synonyms: membrane depolarization during atrioventricular node cardiac muscle cell action potential; membrane depolarization during AV node cardiac muscle cell action potential
Parent terms: is a membrane depolarization during cardiac muscle cell action potential; part of AV node cell action potential
